Kinase: BLK (BLK proto-oncogene, Src family tyrosine kinase)
Species: Homo sapiens
Database: KEA3, prePPI library
Content: binding partners predicted by PrePPI

Interacting proteins (425):
RIPK1 PDPK1 STAT1 EFS CAMK2D CLK4 EP300 GRK1 SAMSN1 SNRPD1 FCGR2A RB1 ATP5F1C DTX1 ATM MAP2K7 CSK PIK3R1 PRKCD TIE1 SLA SASH3 ERBB3 CTRL INSRR
YWHAH PRKCQ MOS BCL2 TRIB3 BCR BLK MAPKAPK5 PHKG1 CAMK1 FGR MAPK6 FGFR2 PRKACG MAPK8IP3 NPHP1 EPHA3 EPHA6 TEK PAK1 NCF1 YES1 LCK PHKG2 JAK2
IGF1R FLNA ARRB2 NCKIPSD NTRK2 MERTK PRAG1 ZAP70 ITK TP53 RIPK2 GNG12 GUCY2D APP TNNI3K EPHB6 COBLL1 ATP5F1E LIMD2 MAPK4 ARHGEF7 SH2B2 RAD23B CSNK2A1 FCRLA
STK25 TYK2 ATP5F1D MNMIP1 SH2D3C EPHA4 BCAS2 SPIB GUCY2F SH3KBP1 ARHGEF38 MLKL SOX2 MATK MAP3K8 ATP5ME ALK KDM6B AHI1 RASA1 ERBB4 KLK1 PLCG1 HCK LMTK1
PRKAR1B SH3RF1 MAPK1 SH3TC1 ATP5PB RIMBP3B CTTN FYN MUSK STAT3 FCRL1 NTRK1 SHANK2 CSNK1E EPHA5 MAP4K2 ARHGEF6 PWWP2B SLA2 STKLD1 BTK CDK4 BRCA1 CBLB SIK3
SH3PXD2B RAF1 MIDN RYK STYK1 CDK9 ANKK1 MIA YWHAZ PSMD4 KLK5 FLT3 FUT8 EPHA8 GUCY2C ARAF DAPK2 YWHAB TNK2 CD19 HERPUD2 CMA1 SLC30A4 STAC3 PTPN6
ATP5MF STK11 STAC2 CDK2 PRKCA ACAP1 UBE3A GZMB NOXO1 ATP5PD ATP5MK NEK8 HSP90AB1 PDGFRA FCHSD2 PTK7 CTNNB1 AURKA COBL TEC CARD11 MAPK15 KALRN ESR1 GZMM
TFG TNK1 NTRK3 CDK6 SQSTM1 PAK2 STK4 KLK4 WAS GLRA2 CCND3 CCDC69 A4GNT PHB2 KSR1 FAM217B PCNA FGFR4 PRKAA1 PTPN11 PRKD2 PTK2 SHANK3 MAP4K1 MS4A1
AR CD8A MYO1E GZMH CTSG DOCK2 ATP5PO IKBKE MAPK8IP1 ABI3 VAV2 VAV1 PTK6 IRAK3 EEF2K CDK11B EPHA7 CAMK2G HCLS1 BRAF LRRK1 FGFR3 DAPK1 CELF3 CIT
KIT MAP3K9 CDC42BPG ROR2 BCL2L1 RPS6KA1 ABI1 SH3BP1 ERN2 TRIM28 JAK1 UBQLN3 LMTK2 HSP90B1 AKT1 ILK DDR1 MAP3K21 EGFR UBD FLT4 FCHSD1 CD79B ITSN1 SH2D6
NCK1 NPR1 RELA BMPR2 LIMK2 GAPDH DYRK1B CBL SGSM3 MAST2 MYO7B KDR ARHGAP4 SF3B2 FN1 NFKBID RIMBP2 FES IRS1 FGFR1 CAMKK2 GRK5 EEF1E1 KLK3 CTR9
CRKL GRB10 ROR1 SRC YWHAQ SRPK1 MAP3K13 AXL MAP3K3 FCGR2B MASP2 CD2AP TP73 SYK BMX TYRO3 SIK1 PRKACA MIA2 GRAP2 EPHA2 MET ATP5F1B PRKAR2A YBX3
PRKCB MAP3K10 FER CD22 SHANK1 EPHA1 EPHA10 LRRK2 RINL HDAC1 KSR2 NPR2 PAX5 MPP7 JAK3 GRB2 CAMK2B DAPP1 EPHB1 CRK HSP90AA1 CLK2 DOCK5 BLNK INSR
TESK2 PDGFRB PLCG2 MAP3K12 NCF4 SMAD3 CDK18 CSF1R TAMALIN INPP5D MAP3K7 MST1R GLYR1 LYN PRTN3 PKMYT1 SORBS3 MAP3K20 CYTIP CD79A IKBKB CCDC33 ABL1 STAC SH3TC2
MAPK8IP2 SOCS1 RIMBP3 PTK2B FLT1 PRKD1 CAMK2A ARHGEF37 SGK3 UBC GRK2 NIBAN3 MSN LAX1 DBNL EEF2 CLK3 NRBP1 LMTK3 ATP5PF TTBK1 TTBK2 SOCS3 DAPK3 GRAP
GSK3B SUMO2 SORBS1 TEX14 ERBB2 DDR2 RET YWHAE PRKCE SFN PACSIN1 STAP1 NEK9 MAP3K11 CDK14 IRAK1 ABL2 CDK13 POMK GAB1 LIMK1 ATP5IF1 CD6 MAP3K14 ANKRD54
EPHB3 LTK CTRB2 EPHB2 FRK PIK3R2 EPHB4 PRSS3 ATP5MG MAP3K5 BRSK2 PKM NCK2 SH3RF3 TXK ATXN2L ADRB2 ITSN2 GZMA ATP5F1A HSH2D IRAK4 ROS1 CBLC SRMS
